Organism: Homo sapiens
Source: miEAA, miRPathDB GO Biological process mature

microRNAs (3):
hsa-miR-425-3p, hsa-miR-223-3p, hsa-miR-222-3p

microRNA set: mitochondrial genome maintenance
